Disease: STING-associated vasculopathy with onset in infancy
Species: Drosophila melanogaster
Database: Alliance of Genome Resources disease annotations
Description: An autoimmune disease of the cardiovascular system characterized by onset in infancy of autoinflammatory vasculopathy causing severe skin lesions, particularly affecting the face, ears, nose, and digits, and resulting in ulceration, eschar formation, necrosis, and, in some cases, amputation that has material basis in heterozygous gain of function mutation in the TMEM173 gene on chromosome 5q31.
Identifier: DOID:0111457
Synonyms: SAVI; STING-associated vasculopathy, infantile-onset
Parent terms: is a autosomal dominant disease; is a autoimmune disease of cardiovascular system; is a vascular disease; is a Hereditary Autoinflammatory Diseases
Evidence codes: IEA electronic annotation

Associated genes (1):
- Sting (sting): implicated via orthology, IEA based on STING1 (Hsa), Sting1 (Mmu)
